Gene list: taz
Species: Danio rerio
Database: FishEnrichr library GO Biological Process 2018
Set type: genes annotated to a Gene Ontology biological process

Genes (21):
- wtip (WT1 interacting protein)
- s1pr2 (sphingosine-1-phosphate receptor 2)
- invs (inversin)
- prickle1a (prickle homolog 1a)
- rad21a (RAD21 cohesin complex component a)
- scn5lab (sodium channel, voltage gated, type V-like, alpha b)
- apobec2a (apolipoprotein B mRNA editing enzyme catalytic subunit 2a)
- setdb2 (SET domain bifurcated histone lysine methyltransferase 2)
- tbx1 (T-box transcription factor 1)
- nipbla (NIPBL cohesin loading factor a)
- fabp3 (fatty acid binding protein 3, muscle and heart)
- dnaaf11 (dynein axonemal assembly factor 11)
- cobl (cordon-bleu WH2 repeat protein)
- ttc8 (tetratricopeptide repeat domain 8)
- nkd1 (NKD inhibitor of WNT signaling pathway 1)
- rp2 (RP2 activator of ARL3 GTPase)
- nipblb (NIPBL cohesin loading factor b)
- bmp7a (bone morphogenetic protein 7a)
- atp6v0d1 (ATPase H+ transporting V0 subunit d1)
- gpr22a (G protein-coupled receptor 22a)
- apex1 (apurinic/apyrimidinic endodeoxyribonuclease 1)
